Organism: Homo sapiens
Source: miEAA, GO Annotations indirect mature

microRNAs (155):
hsa-miR-103a-3p, hsa-miR-1184, hsa-miR-1200, hsa-miR-122-5p, hsa-miR-1224-3p, hsa-miR-124-3p, hsa-miR-1247-3p, hsa-miR-1260a, hsa-miR-1260b, hsa-miR-1276, hsa-miR-1283, hsa-miR-1289, hsa-miR-1296-3p, hsa-miR-139-5p, hsa-miR-150-5p, hsa-miR-155-5p, hsa-miR-15b-5p, hsa-miR-16-5p, hsa-miR-1827, hsa-miR-186-5p, hsa-miR-187-3p, hsa-miR-1910-3p, hsa-miR-1910-5p, hsa-miR-1913, hsa-miR-192-5p,
hsa-miR-193b-3p, hsa-miR-1976, hsa-miR-212-5p, hsa-miR-215-5p, hsa-miR-218-5p, hsa-miR-219a-5p, hsa-miR-221-3p, hsa-miR-222-3p, hsa-miR-24-3p, hsa-miR-298, hsa-miR-29a-3p, hsa-miR-29b-3p, hsa-miR-29c-3p, hsa-miR-3127-3p, hsa-miR-3148, hsa-miR-3151-3p, hsa-miR-3153, hsa-miR-3189-5p, hsa-miR-3190-5p, hsa-miR-3192-3p, hsa-miR-3198, hsa-miR-3199, hsa-miR-324-3p, hsa-miR-339-5p, hsa-miR-33b-3p,
hsa-miR-34a-5p, hsa-miR-365a-5p, hsa-miR-365b-5p, hsa-miR-371a-3p, hsa-miR-371b-3p, hsa-miR-374a-5p, hsa-miR-376c-3p, hsa-miR-3926, hsa-miR-3929, hsa-miR-3978, hsa-miR-411-5p, hsa-miR-4279, hsa-miR-4294, hsa-miR-4309, hsa-miR-432-5p, hsa-miR-4324, hsa-miR-4418, hsa-miR-4421, hsa-miR-4445-5p, hsa-miR-4478, hsa-miR-4480, hsa-miR-449c-3p, hsa-miR-452-3p, hsa-miR-455-3p, hsa-miR-4634,
hsa-miR-4648, hsa-miR-4649-3p, hsa-miR-4668-5p, hsa-miR-4684-5p, hsa-miR-4714-3p, hsa-miR-4719, hsa-miR-4722-3p, hsa-miR-4727-3p, hsa-miR-4758-3p, hsa-miR-4775, hsa-miR-4782-3p, hsa-miR-4783-5p, hsa-miR-484, hsa-miR-485-5p, hsa-miR-498-5p, hsa-miR-501-3p, hsa-miR-502-3p, hsa-miR-504-3p, hsa-miR-505-5p, hsa-miR-508-3p, hsa-miR-509-3-5p, hsa-miR-509-5p, hsa-miR-515-3p, hsa-miR-516b-5p, hsa-miR-519e-3p,
hsa-miR-526b-5p, hsa-miR-532-3p, hsa-miR-544b, hsa-miR-548s, hsa-miR-5580-3p, hsa-miR-5682, hsa-miR-5690, hsa-miR-5692a, hsa-miR-5699-3p, hsa-miR-5699-5p, hsa-miR-570-3p, hsa-miR-578, hsa-miR-590-3p, hsa-miR-593-3p, hsa-miR-607, hsa-miR-6080, hsa-miR-610, hsa-miR-6124, hsa-miR-621, hsa-miR-6504-3p, hsa-miR-6507-3p, hsa-miR-6511a-5p, hsa-miR-660-3p, hsa-miR-665, hsa-miR-671-5p,
hsa-miR-6720-3p, hsa-miR-6727-3p, hsa-miR-6732-3p, hsa-miR-6733-5p, hsa-miR-6739-5p, hsa-miR-6746-5p, hsa-miR-6747-3p, hsa-miR-6749-3p, hsa-miR-6750-3p, hsa-miR-6756-3p, hsa-miR-6766-3p, hsa-miR-6771-5p, hsa-miR-6778-3p, hsa-miR-6787-3p, hsa-miR-6791-3p, hsa-miR-6813-3p, hsa-miR-6814-5p, hsa-miR-6829-3p, hsa-miR-6849-3p, hsa-miR-6865-3p, hsa-miR-6871-3p, hsa-miR-6884-5p, hsa-miR-6895-3p, hsa-miR-7156-3p, hsa-miR-7160-5p,
hsa-miR-767-5p, hsa-miR-7977, hsa-miR-8052, hsa-miR-8086, hsa-miR-93-3p

microRNA set: CENP-A containing chromatin assembly (GO:0034080)
